Organism: Rattus norvegicus
Source: miEAA, Published expressed tissue mature

microRNAs (259):
rno-miR-652-5p, rno-miR-877, rno-miR-500-3p, rno-miR-34c-5p, rno-miR-20a-5p, rno-miR-100-5p, rno-miR-130b-3p, rno-miR-99a-5p, rno-miR-194-3p, rno-miR-378a-5p, rno-miR-466b-5p, rno-miR-93-5p, rno-miR-99b-5p, rno-miR-190a-5p, rno-miR-10a-5p, rno-miR-667-3p, rno-let-7f-5p, rno-miR-29b-3p, rno-miR-582-3p, rno-miR-494-3p, rno-miR-30c-2-3p, rno-let-7i, rno-miR-664-1-5p, rno-miR-130a-3p, rno-miR-129-2-3p,
rno-miR-384-5p, rno-miR-362-3p, rno-miR-450a-5p, rno-miR-192-3p, rno-miR-340-3p, rno-miR-449a-5p, rno-miR-194-5p, rno-miR-802-5p, rno-miR-135a-5p, rno-miR-182, rno-miR-125a-5p, rno-miR-3559-5p, rno-miR-181a-5p, rno-miR-455-5p, rno-miR-154-5p, rno-miR-126a-5p, rno-miR-365-3p, rno-let-7a-1-3p, rno-miR-466b-3p, rno-miR-186-5p, rno-miR-133c, rno-miR-342-3p, rno-miR-143-3p, rno-miR-324-5p, rno-miR-672-5p,
rno-miR-3549, rno-miR-152-3p, rno-miR-218a-5p, rno-miR-322-5p, rno-miR-466b-2-3p, rno-miR-210-3p, rno-miR-224-5p, rno-miR-107-3p, rno-miR-328a-3p, rno-miR-188-5p, rno-miR-3557-3p, rno-miR-219a-5p, rno-miR-19a-3p, rno-miR-429, rno-miR-511-3p, rno-miR-532-5p, rno-miR-296-5p, rno-miR-370-3p, rno-miR-362-5p, rno-miR-301b-3p, rno-miR-7a-5p, rno-miR-345-3p, rno-miR-3584-5p, rno-miR-28-5p, rno-miR-31a-5p,
rno-miR-3085, rno-miR-27b-3p, rno-miR-139-5p, rno-miR-22-3p, rno-miR-10b-3p, rno-miR-30c-5p, rno-miR-3562, rno-miR-212-3p, rno-miR-455-3p, rno-miR-145-5p, rno-miR-32-5p, rno-miR-141-3p, rno-miR-181c-5p, rno-miR-24-2-5p, rno-miR-30a-3p, rno-miR-29a-3p, rno-miR-196c-5p, rno-miR-193a-3p, rno-miR-199a-5p, rno-miR-24-3p, rno-miR-183-5p, rno-miR-497-5p, rno-miR-505-5p, rno-miR-2985, rno-miR-129-1-3p,
rno-miR-345-5p, rno-miR-126a-3p, rno-let-7b, rno-miR-421-3p, rno-miR-3544, rno-miR-423-5p, rno-miR-142-3p, rno-miR-21-3p, rno-miR-22-5p, rno-miR-1188-3p, rno-miR-136-5p, rno-miR-200a-5p, rno-miR-30e-3p, rno-miR-15b-5p, rno-miR-98-5p, rno-miR-106b-5p, rno-let-7d, rno-miR-3564, rno-miR-92b-3p, rno-miR-678, rno-miR-196c-3p, rno-miR-29a-5p, rno-miR-483-3p, rno-miR-185-5p, rno-miR-92a-3p,
rno-miR-33-5p, rno-miR-23b-3p, rno-miR-23a-5p, rno-miR-425-5p, rno-miR-16-5p, rno-miR-19b-3p, rno-miR-20a-3p, rno-miR-490-3p, rno-miR-3547, rno-miR-211-5p, rno-miR-139-3p, rno-miR-1224, rno-let-7c-5p, rno-miR-23a-3p, rno-miR-211-3p, rno-miR-125a-3p, rno-miR-298-5p, rno-miR-200b-5p, rno-miR-335, rno-miR-30e-5p, rno-miR-101a-3p, rno-miR-130b-5p, rno-miR-292-5p, rno-miR-133b-3p, rno-miR-25-3p,
rno-miR-30a-5p, rno-miR-378a-3p, rno-miR-223-3p, rno-miR-26a-5p, rno-miR-331-3p, rno-miR-146b-5p, rno-miR-326-3p, rno-miR-10b-5p, rno-miR-1949, rno-miR-192-5p, rno-miR-505-3p, rno-miR-674-3p, rno-miR-338-3p, rno-miR-151-5p, rno-let-7d-3p, rno-miR-153-3p, rno-miR-29c-5p, rno-miR-702-3p, rno-miR-874-3p, rno-miR-15b-3p, rno-miR-340-5p, rno-miR-499-5p, rno-miR-375-3p, rno-miR-140-5p, rno-miR-532-3p,
rno-miR-352, rno-miR-181a-1-3p, rno-miR-1-3p, rno-miR-181d-5p, rno-miR-196a-5p, rno-miR-10a-3p, rno-miR-200a-3p, rno-miR-103-3p, rno-miR-27a-3p, rno-miR-872-5p, rno-miR-484, rno-miR-195-5p, rno-miR-200c-3p, rno-miR-191a-3p, rno-miR-30c-1-3p, rno-miR-18a-5p, rno-miR-582-5p, rno-miR-146a-5p, rno-miR-125b-5p, rno-miR-222-3p, rno-let-7e, rno-miR-17-5p, rno-miR-127-3p, rno-miR-132-3p, rno-miR-29c-3p,
rno-miR-147, rno-let-7b-3p, rno-miR-150-5p, rno-miR-140-3p, rno-miR-324-3p, rno-let-7a-5p, rno-miR-598-3p, rno-miR-31a-3p, rno-miR-134-3p, rno-miR-34a-5p, rno-miR-34b-5p, rno-miR-1249, rno-miR-328a-5p, rno-miR-342-5p, rno-miR-3588, rno-miR-214-3p, rno-miR-361-5p, rno-miR-327, rno-miR-142-5p, rno-miR-181b-5p, rno-miR-652-3p, rno-miR-204-5p, rno-miR-1-5p, rno-miR-196b-5p, rno-miR-148b-3p,
rno-miR-101b-3p, rno-miR-202-3p, rno-miR-143-5p, rno-miR-664-3p, rno-miR-3573-3p, rno-miR-3593-3p, rno-miR-7a-1-3p, rno-miR-134-5p, rno-miR-199a-3p, rno-miR-30d-5p, rno-miR-21-5p, rno-miR-215, rno-miR-30b-3p, rno-miR-329-3p, rno-miR-30b-5p, rno-miR-20b-5p, rno-miR-128-3p, rno-miR-409a-3p, rno-miR-7b, rno-miR-203a-3p, rno-miR-451-5p, rno-miR-363-3p, rno-miR-320-3p, rno-miR-96-5p, rno-miR-150-3p,
rno-miR-347, rno-miR-290, rno-miR-374-5p, rno-miR-205, rno-miR-301a-3p, rno-miR-200b-3p, rno-miR-26b-5p, rno-miR-483-5p, rno-miR-221-3p

microRNA set: Colon
